Organism: Homo sapiens
Source: miEAA, GO Annotations indirect mature

microRNAs (30):
hsa-miR-1262, hsa-miR-24-3p, hsa-miR-26b-5p, hsa-miR-335-5p, hsa-miR-342-5p, hsa-miR-3677-5p, hsa-miR-4433b-3p, hsa-miR-4651, hsa-miR-4664-5p, hsa-miR-4666b, hsa-miR-4701-3p, hsa-miR-4709-3p, hsa-miR-4780, hsa-miR-5011-3p, hsa-miR-608, hsa-miR-623, hsa-miR-663b, hsa-miR-6736-5p, hsa-miR-6737-5p, hsa-miR-6747-5p, hsa-miR-6748-5p, hsa-miR-6756-5p, hsa-miR-6766-5p, hsa-miR-6769a-5p, hsa-miR-6769b-5p,
hsa-miR-6780b-3p, hsa-miR-6812-5p, hsa-miR-6819-5p, hsa-miR-6841-3p, hsa-miR-6890-5p

microRNA set: glucocorticoid biosynthetic process (GO:0006704)
